# abnormal podocyte slit junction morphology

Organism: Mus musculus
Source: Mouse Genome Informatics, Mammalian Phenotype annotations of single-gene genotypes

any structural anomaly of the gaps between the interdigitated foot processes of the podocyte

Genes whose perturbation gives this phenotype (3):
- Fat1 (FAT atypical cadherin 1): Fat1<tm1Cfc>/Fat1<tm1Cfc> PMID:12724416
- Gne (glucosamine (UDP-N-acetyl)-2-epimerase/N-acetylmannosamine kinase): Gne<tm1Dar>/Gne<tm1Dar> PMID:17549255
- Nphs1 (nephrosis 1, nephrin): Nphs1<Gt(pT1Betageo)1Ruiz>/Nphs1<Gt(pT1Betageo)1Ruiz> PMID:12039988

Further genes annotated to more specific terms (15):
Arfip2 Cd151 Col4a1 Ddr1 Foxc2 Gt(ROSA)26Sor Hprt1 Kirrel1 Lmx1b Magi2 Myo9a Nphs2 Podxl Rhpn1 Sgpl1

Identifier: MP:0008062
Synonyms: abnormal podocyte filtration slit; abnormal podocyte slit pore
Parent terms: is a abnormal podocyte morphology
Child terms with annotated genes: abnormal podocyte slit diaphragm morphology (16)
